molecular sensor activity
Homo sapiens, Gene Ontology annotations

Binding to a molecule and eliciting a change in the protein's activity in response to the intracellular level of that molecule.

Identifier: GO:0140299
Synonyms: small molecular sensor activity; small molecule sensing activity
Parent terms: is a molecular function regulator activity
Child terms with annotated genes: osmosensor activity (7); oxygen sensor activity (5); lipid sensor activity (6); membrane curvature sensor activity (4); DNA damage sensor activity (26); metal ion sensor activity (24); amino acid sensor activity (3); glucose sensor activity (2); stalled ribosome sensor activity (4)
Aspect: molecular function
Evidence codes: IBA biological aspect of ancestor; IDA direct assay; IEA electronic annotation

Genes annotated directly (5):
- ADCY10 (adenylate cyclase 10): enables, IDA PMID:24575049; IBA
- CASTOR1 (cytosolic arginine sensor for mTORC1 subunit 1): enables, IDA PMID:26972053
- GMPPA (GDP-mannose pyrophosphorylase A): enables, IDA PMID:33986552
- NLRP3 (NLR family pyrin domain containing 3): enables, IDA PMID:16407889; IDA PMID:18403674; IDA PMID:18604214; IEA
- PYROXD1 (pyridine nucleotide-disulphide oxidoreductase domain 1): enables, IDA (part of tRNA exon ligation; occurs in nucleus; directly negatively regulates RNA ligase (GTP) activity) PMID:40069351

Further genes annotated to more specific terms (81):
SCN7A, EFHD1, XPC, PKD2L1, RAD51, SYT6, ICA1, PMS2P5, RAD23B, SYT12, SYT5, SYT15B, SYT11, MAP3K20, ERCC6, MLH3, RAD51D, SAR1B, DCTN1, RILP, GCKR, SYT1, MICU3, AUNIP, SYT13,
HIF1AN, SYT7, UHRF1, NDUFS2, ARFIP2, PMS2, PELO, EFHB, PMS2P1, SIRT6, SYT3, SYT15, SYT10, SYT4, EFCAB9, PMS2P2, TMEM63C, SLC39A4, RAD51C, RAB7A, MICU2, RAD51B, GLTP, ICA1L, SYT17,
PMS2P3, TRPA1, SYT8, SLC38A9, SYT2, NOX4, SAR1A, MSH3, MSH6, ZNF598, EGLN2, TMEM63A, GCK, MICU1, EFHD2, PMS1, OSBPL1A, PARK7, XRCC3, MSH4, XRCC2, MLH1, TMEM63B, DMC1, PICK1,
TRPV4, MSH2, GCN1, MSH5, SYT9, HDAC6
